# protein histidine kinase binding

Organism: Aspergillus nidulans FGSC A4
Source: Gene Ontology annotations
Aspect: molecular function
Evidence codes: IBA biological aspect of ancestor; IEA electronic annotation

Binding to a protein histidine kinase.

Genes annotated directly (1):
- ypdA (protein ypdA): enables, IBA; IEA

Identifier: GO:0043424
Synonyms: histidine kinase binding; histidine-protein kinase binding; protein-histidine kinase binding
Parent terms: is a protein kinase binding
